A4GALT
Homo sapiens, miEAA, miRTarBase mature

microRNAs (18):
- hsa-miR-193b-3p
- hsa-miR-204-3p
- hsa-miR-3183
- hsa-miR-3192-5p
- hsa-miR-326
- hsa-miR-330-5p
- hsa-miR-4279
- hsa-miR-4314
- hsa-miR-4646-5p
- hsa-miR-4723-3p
- hsa-miR-483-3p
- hsa-miR-5193
- hsa-miR-619-5p
- hsa-miR-6506-5p
- hsa-miR-6769b-3p
- hsa-miR-6817-3p
- hsa-miR-6845-3p
- hsa-miR-7111-3p
